# LYN

Organism: Homo sapiens
Source: miEAA, NPInter mature

microRNAs (45):
hsa-miR-30b-3p, hsa-miR-30d-3p, hsa-miR-664a-3p, hsa-miR-3189-3p, hsa-miR-1262, hsa-miR-205-5p, hsa-miR-2278, hsa-miR-362-3p, hsa-miR-500b-5p, hsa-miR-1244, hsa-miR-466, hsa-miR-30e-3p, hsa-miR-944, hsa-miR-4330, hsa-miR-4259, hsa-miR-1270, hsa-miR-620, hsa-miR-146a-3p, hsa-miR-4306, hsa-miR-485-3p, hsa-miR-106a-3p, hsa-miR-599, hsa-miR-20a-3p, hsa-miR-222-3p, hsa-miR-376c-3p,
hsa-miR-4323, hsa-miR-337-3p, hsa-miR-548v, hsa-miR-4307, hsa-miR-30a-3p, hsa-miR-628-3p, hsa-miR-205-3p, hsa-miR-132-3p, hsa-miR-30c-1-3p, hsa-miR-185-3p, hsa-miR-187-3p, hsa-miR-221-3p, hsa-miR-202-3p, hsa-miR-4312, hsa-miR-371a-3p, hsa-miR-32-3p, hsa-miR-3123, hsa-miR-593-3p, hsa-miR-15b-3p, hsa-miR-635
